# preblastoderm mitotic cell cycle

Organism: Drosophila melanogaster
Source: Gene Ontology annotations
Aspect: biological process
Evidence codes: IMP mutant phenotype

The first nine mitotic division cycles of the insect embryo, during which the dividing nuclei lie deep in the interior of the egg and divide nearly synchronously. This is the first phase of the syncytial period where nuclei divide in a common cytoplasm without cytokinesis.

Genes annotated directly (3):
- Pu (Punch): involved in, IMP PMID:7706401
- luna (luna): involved in, IMP PMID:24915236
- Ctf4 (Chromosome transmission fidelity 4): involved in, IMP PMID:21470422

Identifier: GO:0035185
Parent terms: is a cell cycle comprising mitosis without cytokinesis; is a mitotic cell cycle, embryonic
